Organism: Danio rerio
Source: FishEnrichr library GO Biological Process 2018
Set type: genes annotated to a Gene Ontology biological process

Genes (10):
mixl1, tbx1, smad5, gja1b, mxtx1, dand5, dnaaf19, ndrg4, bmp7a, pitx2

Set: cemip2
